# inner mitochondrial membrane organization (GO:0007007)

Organism: Drosophila melanogaster
Source: FlyEnrichr library GO Biological Process 2018
Set type: genes annotated to a Gene Ontology biological process

Genes (20):
CG3776, CG14929, CG31229, QIL1, Tim10, CG30412, CG43328, CG14270, Tim13, CG34132, CG9863, CG3092, YME1L, Taz, CG8531, CG6878, Afg3l2, CG43327, Pmi, Chchd3
